# Localized scleroderma

Organism: Homo sapiens
Source: miEAA, MNDR precursor

microRNAs (526):
hsa-let-7a-1, hsa-let-7a-2, hsa-let-7a-3, hsa-let-7b, hsa-let-7c, hsa-let-7d, hsa-let-7e, hsa-let-7f-1, hsa-let-7f-2, hsa-let-7g, hsa-let-7i, hsa-mir-1-1, hsa-mir-1-2, hsa-mir-100, hsa-mir-101-1, hsa-mir-101-2, hsa-mir-103a-1, hsa-mir-103a-2, hsa-mir-103b-1, hsa-mir-103b-2, hsa-mir-105-1, hsa-mir-105-2, hsa-mir-106a, hsa-mir-106b, hsa-mir-107,
hsa-mir-10a, hsa-mir-10b, hsa-mir-1179, hsa-mir-1181, hsa-mir-1183, hsa-mir-1202, hsa-mir-1207, hsa-mir-122, hsa-mir-1224, hsa-mir-1227, hsa-mir-1228, hsa-mir-1229, hsa-mir-1231, hsa-mir-1233-1, hsa-mir-1233-2, hsa-mir-1234, hsa-mir-124-1, hsa-mir-124-2, hsa-mir-124-3, hsa-mir-1245a, hsa-mir-1245b, hsa-mir-1246, hsa-mir-1249, hsa-mir-1256, hsa-mir-1258,
hsa-mir-125a, hsa-mir-125b-1, hsa-mir-125b-2, hsa-mir-126, hsa-mir-1260a, hsa-mir-1266, hsa-mir-127, hsa-mir-1271, hsa-mir-1273c, hsa-mir-1275, hsa-mir-128-1, hsa-mir-128-2, hsa-mir-1285-1, hsa-mir-1285-2, hsa-mir-1286, hsa-mir-129-1, hsa-mir-129-2, hsa-mir-1290, hsa-mir-1293, hsa-mir-1296, hsa-mir-1297, hsa-mir-1299, hsa-mir-1301, hsa-mir-1302-1, hsa-mir-1302-2,
hsa-mir-1302-3, hsa-mir-1302-4, hsa-mir-1302-5, hsa-mir-1302-6, hsa-mir-1302-7, hsa-mir-1302-8, hsa-mir-1303, hsa-mir-1305, hsa-mir-130a, hsa-mir-130b, hsa-mir-132, hsa-mir-1322, hsa-mir-1323, hsa-mir-133a-1, hsa-mir-133a-2, hsa-mir-133b, hsa-mir-134, hsa-mir-135a-1, hsa-mir-135a-2, hsa-mir-135b, hsa-mir-136, hsa-mir-138-1, hsa-mir-138-2, hsa-mir-139, hsa-mir-140,
hsa-mir-141, hsa-mir-142, hsa-mir-143, hsa-mir-144, hsa-mir-145, hsa-mir-1469, hsa-mir-146a, hsa-mir-146b, hsa-mir-1471, hsa-mir-147a, hsa-mir-147b, hsa-mir-148a, hsa-mir-148b, hsa-mir-149, hsa-mir-150, hsa-mir-151a, hsa-mir-151b, hsa-mir-152, hsa-mir-153-1, hsa-mir-153-2, hsa-mir-154, hsa-mir-155, hsa-mir-15a, hsa-mir-15b, hsa-mir-16-1,
hsa-mir-16-2, hsa-mir-17, hsa-mir-181a-1, hsa-mir-181a-2, hsa-mir-181b-1, hsa-mir-181b-2, hsa-mir-181c, hsa-mir-181d, hsa-mir-182, hsa-mir-1827, hsa-mir-183, hsa-mir-185, hsa-mir-186, hsa-mir-187, hsa-mir-188, hsa-mir-18a, hsa-mir-18b, hsa-mir-1909, hsa-mir-190a, hsa-mir-190b, hsa-mir-191, hsa-mir-1915, hsa-mir-192, hsa-mir-193a, hsa-mir-193b,
hsa-mir-194-1, hsa-mir-194-2, hsa-mir-195, hsa-mir-196a-1, hsa-mir-196a-2, hsa-mir-196b, hsa-mir-197, hsa-mir-198, hsa-mir-199a-1, hsa-mir-199a-2, hsa-mir-199b, hsa-mir-19a, hsa-mir-19b-1, hsa-mir-19b-2, hsa-mir-200a, hsa-mir-200b, hsa-mir-200c, hsa-mir-202, hsa-mir-204, hsa-mir-205, hsa-mir-208a, hsa-mir-208b, hsa-mir-20a, hsa-mir-20b, hsa-mir-21,
hsa-mir-210, hsa-mir-211, hsa-mir-2110, hsa-mir-212, hsa-mir-214, hsa-mir-215, hsa-mir-216a, hsa-mir-216b, hsa-mir-217, hsa-mir-218-1, hsa-mir-218-2, hsa-mir-22, hsa-mir-221, hsa-mir-222, hsa-mir-223, hsa-mir-224, hsa-mir-2355, hsa-mir-23a, hsa-mir-23b, hsa-mir-24-1, hsa-mir-24-2, hsa-mir-25, hsa-mir-26a-1, hsa-mir-26a-2, hsa-mir-26b,
hsa-mir-27a, hsa-mir-27b, hsa-mir-28, hsa-mir-2861, hsa-mir-296, hsa-mir-297, hsa-mir-298, hsa-mir-299, hsa-mir-29a, hsa-mir-29b-1, hsa-mir-29b-2, hsa-mir-29c, hsa-mir-300, hsa-mir-301a, hsa-mir-301b, hsa-mir-302a, hsa-mir-302b, hsa-mir-302c, hsa-mir-302d, hsa-mir-302e, hsa-mir-302f, hsa-mir-30a, hsa-mir-30b, hsa-mir-30c-1, hsa-mir-30c-2,
hsa-mir-30d, hsa-mir-30e, hsa-mir-31, hsa-mir-3130-1, hsa-mir-3130-2, hsa-mir-3148, hsa-mir-3151, hsa-mir-3163, hsa-mir-3179-1, hsa-mir-3179-2, hsa-mir-3179-3, hsa-mir-3186, hsa-mir-3196, hsa-mir-32, hsa-mir-320a, hsa-mir-320b-1, hsa-mir-320b-2, hsa-mir-320c-1, hsa-mir-320c-2, hsa-mir-320d-1, hsa-mir-320d-2, hsa-mir-320e, hsa-mir-323a, hsa-mir-323b, hsa-mir-324,
hsa-mir-325, hsa-mir-326, hsa-mir-328, hsa-mir-329-1, hsa-mir-329-2, hsa-mir-330, hsa-mir-331, hsa-mir-335, hsa-mir-337, hsa-mir-338, hsa-mir-339, hsa-mir-33a, hsa-mir-33b, hsa-mir-340, hsa-mir-342, hsa-mir-345, hsa-mir-346, hsa-mir-34a, hsa-mir-34b, hsa-mir-34c, hsa-mir-361, hsa-mir-362, hsa-mir-363, hsa-mir-365a, hsa-mir-365b,
hsa-mir-367, hsa-mir-369, hsa-mir-370, hsa-mir-371a, hsa-mir-372, hsa-mir-373, hsa-mir-374a, hsa-mir-374b, hsa-mir-375, hsa-mir-376a-1, hsa-mir-376a-2, hsa-mir-376b, hsa-mir-376c, hsa-mir-377, hsa-mir-378a, hsa-mir-378b, hsa-mir-378c, hsa-mir-378d-1, hsa-mir-378d-2, hsa-mir-378e, hsa-mir-378f, hsa-mir-378g, hsa-mir-378h, hsa-mir-378i, hsa-mir-379,
hsa-mir-381, hsa-mir-382, hsa-mir-383, hsa-mir-384, hsa-mir-3940, hsa-mir-409, hsa-mir-410, hsa-mir-411, hsa-mir-421, hsa-mir-422a, hsa-mir-423, hsa-mir-424, hsa-mir-425, hsa-mir-4257, hsa-mir-429, hsa-mir-4306, hsa-mir-431, hsa-mir-432, hsa-mir-433, hsa-mir-448, hsa-mir-449a, hsa-mir-449b, hsa-mir-449c, hsa-mir-450a-1, hsa-mir-450a-2,
hsa-mir-450b, hsa-mir-451a, hsa-mir-451b, hsa-mir-452, hsa-mir-454, hsa-mir-455, hsa-mir-483, hsa-mir-484, hsa-mir-485, hsa-mir-487a, hsa-mir-487b, hsa-mir-488, hsa-mir-489, hsa-mir-490, hsa-mir-491, hsa-mir-492, hsa-mir-493, hsa-mir-494, hsa-mir-495, hsa-mir-497, hsa-mir-498, hsa-mir-499a, hsa-mir-499b, hsa-mir-500a, hsa-mir-500b,
hsa-mir-501, hsa-mir-502, hsa-mir-503, hsa-mir-504, hsa-mir-505, hsa-mir-506, hsa-mir-507, hsa-mir-508, hsa-mir-509-1, hsa-mir-509-2, hsa-mir-509-3, hsa-mir-510, hsa-mir-512-1, hsa-mir-512-2, hsa-mir-513a-1, hsa-mir-513a-2, hsa-mir-513b, hsa-mir-513c, hsa-mir-514a-1, hsa-mir-514a-2, hsa-mir-514a-3, hsa-mir-515-1, hsa-mir-515-2, hsa-mir-516a-1, hsa-mir-516a-2,
hsa-mir-516b-1, hsa-mir-516b-2, hsa-mir-517a, hsa-mir-517c, hsa-mir-518a-1, hsa-mir-518a-2, hsa-mir-518b, hsa-mir-518c, hsa-mir-518e, hsa-mir-518f, hsa-mir-519a-1, hsa-mir-519a-2, hsa-mir-519b, hsa-mir-519c, hsa-mir-519d, hsa-mir-519e, hsa-mir-520a, hsa-mir-520b, hsa-mir-520c, hsa-mir-520d, hsa-mir-520e, hsa-mir-520f, hsa-mir-520g, hsa-mir-520h, hsa-mir-521-1,
hsa-mir-521-2, hsa-mir-522, hsa-mir-523, hsa-mir-524, hsa-mir-525, hsa-mir-526a-1, hsa-mir-526a-2, hsa-mir-526b, hsa-mir-527, hsa-mir-532, hsa-mir-539, hsa-mir-542, hsa-mir-544a, hsa-mir-544b, hsa-mir-548a-1, hsa-mir-548a-2, hsa-mir-548a-3, hsa-mir-548b, hsa-mir-548c, hsa-mir-548d-1, hsa-mir-548d-2, hsa-mir-550a-1, hsa-mir-550a-2, hsa-mir-550a-3, hsa-mir-550b-1,
hsa-mir-550b-2, hsa-mir-551a, hsa-mir-552, hsa-mir-557, hsa-mir-561, hsa-mir-564, hsa-mir-567, hsa-mir-569, hsa-mir-570, hsa-mir-571, hsa-mir-572, hsa-mir-574, hsa-mir-575, hsa-mir-577, hsa-mir-583, hsa-mir-584, hsa-mir-590, hsa-mir-591, hsa-mir-592, hsa-mir-593, hsa-mir-595, hsa-mir-596, hsa-mir-598, hsa-mir-599, hsa-mir-601,
hsa-mir-602, hsa-mir-603, hsa-mir-605, hsa-mir-608, hsa-mir-610, hsa-mir-612, hsa-mir-614, hsa-mir-615, hsa-mir-616, hsa-mir-617, hsa-mir-621, hsa-mir-622, hsa-mir-624, hsa-mir-625, hsa-mir-628, hsa-mir-629, hsa-mir-630, hsa-mir-632, hsa-mir-633, hsa-mir-636, hsa-mir-637, hsa-mir-638, hsa-mir-640, hsa-mir-642a, hsa-mir-642b,
hsa-mir-646, hsa-mir-647, hsa-mir-648, hsa-mir-650, hsa-mir-652, hsa-mir-655, hsa-mir-657, hsa-mir-658, hsa-mir-659, hsa-mir-660, hsa-mir-661, hsa-mir-663a, hsa-mir-663b, hsa-mir-668, hsa-mir-671, hsa-mir-675, hsa-mir-7-1, hsa-mir-7-2, hsa-mir-7-3, hsa-mir-708, hsa-mir-711, hsa-mir-718, hsa-mir-744, hsa-mir-758, hsa-mir-760,
hsa-mir-765, hsa-mir-766, hsa-mir-767, hsa-mir-873, hsa-mir-874, hsa-mir-885, hsa-mir-9-1, hsa-mir-9-2, hsa-mir-9-3, hsa-mir-922, hsa-mir-92a-1, hsa-mir-92a-2, hsa-mir-92b, hsa-mir-93, hsa-mir-933, hsa-mir-938, hsa-mir-941-1, hsa-mir-941-3, hsa-mir-941-4, hsa-mir-942, hsa-mir-944, hsa-mir-95, hsa-mir-96, hsa-mir-98, hsa-mir-99a,
hsa-mir-99b
